Gene set: Arthrogryposis distal type 2B
Species: Homo sapiens
Database: Enrichr library Rare Diseases AutoRIF Gene Lists
Set type: genes associated with a disease
Resource: https://amp.pharm.mssm.edu/geneshot/

Genes (16):
HIF3A, TNNI2, TPM3, HEY1, MUC6, TNNC2, FABP4, MYBPC1, FABP5, MYH8, MYH3, TPM2, HRAS, MUC2, TNNT3, HIF1A
